Organism: Mus musculus (genes given as human orthologs)
Source: Harmonizome dataset MPO Gene-Phenotype Associations
Set type: phenotype
Association: gene-phenotype associations from phenotyping studies of knockout mice
Measurement: association by various assays depending on phenotype

Genes (61):
ADNP, AMT, ARHGAP35, AXIN1, BMP2, CALR, CCDC160, CELSR1, CREBBP, CSK, CSNK2A1, DNMT3B, EFNA5, ELP1, FDFT1, FLRT3, FOLR1, FZD3, GATAD2A, GCM2, GLI3, GRHL2, HES1, HUS1, IFT57,
JARID2, KAT2A, KDM2B, LAMA5, LMO4, LUZP1, MGAT1, MKS1, MTTP, NOG, NR6A1, OVOL2, PATZ1, PAX2, PAX3, PDGFRA, PIP5K1C, PLXNB2, POR, PTCH1, RERE, RGMA, RPL38, RTEL1, SMAD5,
SP8, TFAP2A, TMEM67, TRIM71, TSC2, TULP3, TXN2, UNC5B, VCL, YBX1, ZIC2

Gene set: incomplete rostral neuropore closure
arrest of the fusion of the cephalic neural folds (Mammalian Phenotype Ontology, MP_0000928)
Link: http://www.informatics.jax.org/searches/Phat.cgi?id=MP:0000928
